ubiquinone biosynthetic process (GO:0006744)
Mus musculus, miEAA, GO Annotations indirect mature

microRNAs (6):
mmu-miR-1195, mmu-miR-149-5p, mmu-miR-15a-5p, mmu-miR-3089-5p, mmu-miR-338-3p, mmu-miR-615-5p
